Transcription factor: TBPL2 (TATA-box binding protein like 2)
Species: Homo sapiens
Database: ChEA3 tissue library, innate immunity
Content: genes co-expressed with the factor in samples of this tissue

Co-expressed genes (300):
VPS37C ZSWIM4 PPIAP9 VASP CTD-3214H19.4 TOR4A CYB5R3 LRP10 RP11-321N4.5 MMP14 SLC9A1 PACSIN2 RAPGEF1 DCAF15 UNC13D GRINA GMIP CAMTA2 AC091654.7 RP11-201K10.3 C2CD2L MOGS SIRPAP1 SACK1H SLC4A2
FMNL1 SESN2 RP11-680G24.4 ANXA2P1 ARAP1 FTH1P7 TFE3 PRKCD APOC2 METTL25B CPT2 SIRPA WBP2 EHBP1L1 ARHGEF2 SH3BP1 ST3GAL2 CD82 SRF GNA12 TCIRG1 FTH1P23 NACC1 SLC39A1 HMGXB3
CDC42SE1 ABCC3 STK24P1 ZBTB7B FTH1 PCNX3 RP11-889L3.4 HSF1 BMS1P15 PNKD FBXW5 ACP2 EEF1A1P1 ILRUN PTENP1 RP11-432N13.2 ANPEP ESRRA PITPNM1 DESI1 FERMT3 DNM2 ARHGAP30 PYCR2 RP11-550F7.1
FTH1P20 BAHD1 RP11-1035H13.3 FTH1P12 G6PD SLC27A4 PLIN3 SUN2 ARF1 ERMAP CXCL16 CHPF2 RAB13 FTH1P21 RP11-64K7.1 MLX PGD CTSL3P RP11-162P23.2 PEX14 FLII CENPBD1P EEF1A1P4 SCAF1 GJA3
NKIRAS2 ENTR1P1 CHST2 TIRAP PARP4P2 LLNLF-176F2.1 CPM MCM3AP SLC6A6 WDR1 TRPC4AP HOMEZ FAM91A3P AB019441.29 ATP6AP1 CERS2 KCNE5 SLAMF8 SNX19P3 YBX1P1 CDK18 TRAF7 UPF1 RXRB B4GALT3
PLCB3 FTH1P5 ST13P2 SYVN1 XRCC1 CH17-385C13.2 ZBTB22 CLPTM1 TMEM250 ATF6B TMEM214 ZDHHC5 HCK PRELID1P1 SLC15A3 LASP1 OPLAH RANBP10 NPLOC4 GUCY2F RPL36AP15 ZBTB47 MVP MYH9 TSC22D4
ZMIZ2 BAG6 PLD2 MAP7D1 MAP1LC3B2 CDC37 ALAS1 AP3D1 RCN1P2 SPHK2 SMG5 FTH1P8 PGAP6 SKIC2 NIBAN2 DPP9 MAP2K7 PPP1R12C ATOSB RNPEP NACA3P AP2A1 IKBKE AC138517.4 SPI1
GALNS CLEC4E MYPOP RFX8 ELOVL1 PPP6R1 RP11-544O24.2 TTLL4 TMEM127 UBE2Q1 ITGA5 MAP3K11 PDE4A SLC39A13 TMEM164 MBOAT7 MINK1 LAP3P2 GPR88 UXS1 VPS11 GPSM3 RP11-665C16.9 MTND4P12 MEPCE
CSNK1G2 PIP5K1C FTH1P11 RP11-805F19.4 RPS6KA1 GAK GNB2 HMGN2P3 SYMPK PCK2 ARHGEF34P SZRD1 GYG1P3 EEF1A1P8 COL9A2 SLC3A2 PNPLA2 PRDX1P1 RP11-64K12.1 PPARD CD81 NOMO2 NKX6-1 STAT6 RAB1B
CHST11 PDLIM7 MICOS10P3 AP000936.1 TREML3P FBXL19 ZNF646 CASR GNA15 SZT2 TBC1D10B GRK6 ASNSP1 ADAM8 ATP5PDP2 RPL39P5 RPS4XP11 PCBP1 HLA-B NELFB COX6A1P2 OGDH ZBTB45 RP11-640M9.4 GPR55
LINC03040 AGPAT3 RP11-61N20.3 SLC22A31 CTD-2620I22.2 KDM8 CTA-313A17.3 EPS15L1 KDM5C CENPBD2P SNRPGP2 FIGLA BCKDK CTSL NR1H3 RP11-54C4.2 GGA1 LRCH4 AKR1B1 FOXL2 SMCR8 RAVER1 SEC16A FTH1P3 HMGA1P1
ITGAX CARS1P2 CLCN7 STEAP3 FBRS AC234582.2 KIFC3 GAPDHP58 ALDOAP1 HSPA9P1 SSR2 MARVELD1 DHDDS PROCR RP4-641G12.4 SLC16A3 MOB3A MYO1C CSRP1 ZNF319 CTD-2014B16.2 PRCC IP6K1 LIMK1 LGALS9
